Proteasome beta-9 (PS beta-9)
Therapeutic Target Database, patented-recorded target

Gene: PSMB9
Synonyms: Really interesting new gene 12 protein; RING12; Proteasome subunit beta-1i; Proteasome subunit beta type-9; Proteasome chain 7; PSMB6i; Multicatalytic endopeptidase complex chain 7; Macropain chain 7; Low molecular mass protein 2; LMP2
Class: Peptidase
EC number: EC 3.4.25.1
Function: The proteasome has an ATP-dependent proteolytic activity. This subunit is involved in antigen processing to generate class I binding peptides. Replacement of PSMB6 by PSMB9 increases the capacity of the immunoproteasome to cleave model peptides after hydrophobic and basic residues. The proteasome is a multicatalytic proteinase complex which is characterized by its ability to cleave peptides with Arg, Phe, Tyr, Leu, and Glu adjacent to the leaving group at neutral or slightly basic pH.

Drugs by highest clinical status
Patented: Peptide analog 14 (inhibitor); Dipeptide analog 1 (inhibitor); PMID29865878-Compound-53 (inhibitor); PMID29865878-Compound-55 (inhibitor); PMID29865878-Compound-46 (inhibitor); PMID29865878-Compound-48 (inhibitor); PMID29865878-Compound-51 (inhibitor); PMID29865878-Compound-49 (inhibitor); Peptide analog 41 (inhibitor); Peptide analog 21 (inhibitor); Peptide analog 23 (inhibitor)
